sensors
Homo sapiens, Harmonizome dataset GeneRIF Biological Term Annotations

Set type: biological term
Association: gene-biological term associations from literature-supported statements describing functions of genes
Measurement: association by literature curation

Genes (60):
ABCC8, AIM2, ASIC1, ATF6, AURKB, CACNA1D, CGAS, CYP3A5, DDB2, DHX36, DHX9, EIF2AK3, EPAS1, ERN1, FANCM, HCRTR1, HCRTR2, HIF1A, HTT, IFI16, IFIH1, IL6, KCNE1, KCNJ11, KCNK2,
KCNQ1, MAP2K6, MAPK1, MAPK14, MAPK8, MMP2, MTOR, NFE2L2, P4HA1, P4HA2, P4HA3, PDE5A, PECAM1, RIGI, RORA, RORC, S100A6, SCN5A, SENP1, SERPINB9, SMAD2, SMAD3, SOD1, STIM1, STIM2,
TGFB1, TLR3, TP53, TRDV2, TRGV9, TRPC3, TRPV1, WWTR1, XPC, YAP1
